# GOBP_RESPONSE_TO_LITHIUM_ION

Organism: Homo sapiens
Source: MSigDB 2026.2.Hs, GO biological process

response to lithium ion

Members (8):
SLC13A2 GRIA1 CDH1 IMPA2 SLC13A5 CDKN1B ADCY7 CALR

Exact source: GO:0010226
